Organism: Homo sapiens
Source: Harmonizome dataset GEO Signatures of Differentially Expressed Genes for Diseases
Set type: disease perturbation
Association: gene-disease associations by differential expression of gene following disease perturbation
Measurement: gene expression by microarray

Increased expression (300):
RRS1, EFL1, COPS3, PLEKHH2, SUPT7L, ASGR1, AMMECR1L, PSMC2, PCGF3, PRKAR1A, C4orf36, NONO, CCT6A, POLR3F, FAM162A, RPS18, MMAB, ATP6V1B2, MED24, PSMD2, ATG2B, TRIM27, TNFRSF11B, EML6, TMEM127,
APLF, ASH2L, UBAP1, POLR3K, MRPL33, ONECUT1, PHB2, CD7, KDM4C, LPCAT1, MRPL15, FARSA, AACS, MCC, RPRD1A, CHD8, NCK1, ZDHHC17, EP400, BBOF1, ZW10, FBXW2, C1QTNF7, MRPL51, ARB2A,
LOXL2, RLIM, BCL10, SH3BP5L, DPP6, HEATR3, SLC30A5, SMC6, FAABTP, TFAP2D, DDHD2, XPA, SYCE1L, PABPC4L, HIC2, CDC37, TRIM16, SPATA46, CTNNBL1, TMEM106B, HM13, POFUT1, USP7, PSAP, CFAP97D1,
GLRA4, LARP6, ANKFY1, PSMB6, PRRG2, MUTYH, UBR3, DEFB116, IFFO2, ADPRH, GLIPR1L1, N4BP1, CEBPG, VPS13D, BEX1, GLYR1, DPYSL2, ZNF334, MTDH, IHH, XRCC3, NF1, PNPLA8, SLC16A14, BEST1,
PGC, YY1, BATF3, SPMIP4, NKX2-5, TNPO1, NOS3, UTP25, CDH1, ZNF518B, ARID5B, MDH1, SLC2A2, NR2C2AP, DNAAF6, CARD11, PPP6R3, RAB22A, SLC9A8, CBX4, UBE2I, C7orf25, PPP2CA, VWCE, AOC3,
FAM3A, SUGT1, OMG, FAM168A, FAM133B, SNX12, TNFRSF13C, TGFB1I1, GALNT11, KCTD5, PPIA, TMEM101, CDR2L, ZFAND5, RPS2, DMBT1, TOR1B, YLPM1, GRID2, TWIST1, LEPROTL1, MITF, GAP43, SERP1, CAPZA2,
TBC1D22B, CAGE1, ITSN2, CNOT1, ZNF786, SMURF2, ZNF606, POLL, CGN, CCDC117, ITK, PAPSS1, SLC5A1, HSPA5, GABRA2, LIN28B, EIF3E, HSPA12B, PTBP2, UBE2Z, ARMCX2, LRRC41, PAQR4, RPRD1B, TLN1,
PKD2L2, UGT2B10, UQCRFS1, DYNC1LI2, TMIGD1, LPAR4, TERF2, CCDC160, SLC4A8, LIPN, TMEM8B, ADAP1, EI24, ATP10B, HLA-DOB, KCTD3, FANCM, PTP4A1, GZMH, FAM135A, RIPOR3, LPIN3, IL17RB, SEMA3D, POLR1A,
GNGT1, ACTR3B, DCDC2C, GTF3C6, SIM2, IPO13, PLAC8L1, PLG, TCHHL1, ALDH1B1, EID1, SCAMP4, CEPT1, MAEL, CAPN10, NOL11, LMOD3, TMEM184C, PI4K2B, FEZ1, SAP30BP, KRT13, POLE4, DIS3L2, ITGA2B,
CBLB, ATP11A, ADO, KLHL5, DGAT1, RCAN3, GREM1, KCNQ4, YEATS4, HIRA, WWP2, MTMR3, IL20RB, NEK4, SS18L1, EIF4G2, ATP6V1E2, HIP1R, SERINC1, YIPF2, CYTH3, TUBA1A, ZNF436, HOXA2, TAB2,
GALNT2, BRD2, ATG4B, SLC39A9, TXNDC15, ESCO2, CYP2C9, CTR9, YWHAG, BIRC5, FJX1, RPUSD2, MRPL45, RIC8A, MRAP, HSP90AB1, RUSC2, LRPPRC, GGCT, SPACA1, MDM2, VPS29, INPP5K, TSG101, KIF13A,
NID1, CSPG5, MASP2, MMADHC, SUMO3, XPO4, MEP1B, ISM1, KDM5C, ANKRD27, NOP53, BRI3BP, ZNF784, KIF26A, TRPC4AP, AKT1, VEZT, HTR2C, ATP13A1, RNF141, CAPN12, MYD88, TMEM9B, WDR26, TLCD4

Decreased expression (300):
NBAS JAKMIP1 ABTB1 GCNT3 TFAP2B TRIP13 HABP2 NR1D2 TMED4 EFNA3 EIF4ENIF1 PTGER3 GIMAP6 SPPL3 PSMG4 HMGB4 RBKS SCRIB PCIF1 COX17 SPOUT1 LRRC61 DDAH1 NMRK1 CD3G
COL22A1 PLEKHA3 TXNL4B LOC81691 IL1A RPL28 CMPK1 DNAJA3 LRRC14 ZPBP ZDHHC6 ITSN1 BARHL2 UBN2 CINP NGF IQCK MAP3K12 H3C15 FCHSD2 CPPED1 INO80B CHD1 LILRB3 AFAP1
ZNF384 MAGEB1 MARVELD2 CETN1 FGF2 CLDN23 NAA80 SPATA6 PXMP4 FAR2 UPF2 RINT1 MGARP YIPF1 ARHGEF18 MMP1 PBX4 COX10 LEKR1 COLGALT1 SUCO MACO1 BCCIP TBL3 UBAC2
DMTF1 IL16 PURG ABCF3 PIGR MRPS30 CXCR5 CNGA2 DBX1 TTC3 GABPB2 CRYGA TM4SF1 NOL12 VSIG2 CCDC92 MCM9 CHRNG C12orf42 XRCC6 SLC32A1 PITPNB TMEM214 ZBTB37 DNAJC8
DNAI4 FGF17 USP43 STK31 KDM2A PHAF1 CXCL2 OXSM CDC73 WBP4 LIG3 CCDC93 BLTP3A MAP3K3 NAMPT BHMT2 THAP3 CKAP5 IL1R1 STRA8 AXDND1 PCGF5 NIPAL1 ABCA9 SLC25A35
FBXO10 IL11RA FGF7 GLRA1 MUC15 ADAMTS7 DDX42 GHR PIGC FANCG RREB1 RNF24 KIF22 NEK6 SNAI2 SFXN1 GLE1 ATRAID TRIM67 ITGB1 COL15A1 H4C12 DDX18 ZNF746 LINS1
SCYL2 KHDRBS1 CISD2 C1QTNF3 DHCR7 ARRDC4 PLK1 ZNF202 ANGPTL3 NUB1 MICALL2 UNC119B CD244 SIT1 PARVB SMARCD3 PLEKHH3 MYH7B ARFIP2 MAEA ZNF410 ADCK1 SVOPL TOM1L1 DCAF12
VWA2 GATAD1 EMSY KCNE3 C9orf43 ENTHD1 PPAN ARHGAP31 CDK2AP1 PPP2R2D FCHSD1 SMARCB1 ADGRA2 SOFU1 ACSM3 POLR2I TYMS ZC3H7A ZC3H12A CALU GPC2 DUSP10 CAPN11 SCYL3 CYYR1
LSAMP CAPN13 TCEA1 BPIFA1 PRRX1 RIMOC1 NR2E1 SLC60A2 SERPINA11 TOP3B SGTA CTDP1 HDAC10 MGAT4A SPATC1 FOXD1 MMP24 SMAD9 CBY3 SLC10A1 MRNIP EMC8 FLT4 TMCO5A RAD51
GADD45GIP1 BBS10 RNF185 KLRC1 DUSP9 NABP1 TMEM185A PTCD3 PDZK1 PARS2 RPF2 CD320 KDM1A NXNL1 NLRC3 TXN2 AP1G2 RARS2 TTC23L HEBP2 IAPP EFTUD2 TOMM22 IARS2 SGMS1
SART1 HNF4G CCN1 TIGD3 GHRL RASSF3 GRHL3 STX3 TMEM202 ADGRV1 PARD6G HACL1 ZBTB41 CRISPLD2 DRAM1 ABHD13 CCDC66 GPR12 MFSD1 NSUN3 TSSK6 PIK3R6 RPL18A COPZ1 LYRM1
ARMH2 VWA8 P2RX3 ATXN7L3B HARBI1 QRICH2 CDH5 ZSCAN2 PPP4C COL20A1 ANKRD1 RERG PRCP LOC101928761 POLR2K ALDH2 RNF40 GIMAP1-GIMAP5 CARMIL3 KY ACSS1 FGB ZBTB33 TP63 COG2

Gene set: Huntington's Disease_CNS - Brain - Striatum (MMHCC)_GSE7958
Study: GSE7958
Link: http://www.ncbi.nlm.nih.gov/geo/query/acc.cgi?acc=GSE7958
